Organism: Homo sapiens
Source: DSigDB
Evidence: text mining of abstracts

Genes named with it (37):
- AATF (apoptosis antagonizing transcription factor): PMID 22297160, 20850275, 21394715, 21459311, 21459311, 21459311
- ABCA3 (ATP binding cassette subfamily A member 3): PMID 22392415, 22999292, 20637249, 24201232, 22782459, 19772883
- ADRA1A (adrenoceptor alpha 1A): PMID 20075651, 23678596, 21387786, 21894153, 23983947, 23983947
- ARSD (arylsulfatase D): PMID 22726714, 23008452, 24045605, 23012855, 21647175, 24614763
- ATP8A2 (ATPase phospholipid transporting 8A2): PMID 18755815, 21240150, 22815019, 22516552, 20686905
- BDNF-AS (BDNF antisense RNA): PMID 22269819, 20087404, 21320726, 20218789, 20218789, 20218790
- BORA (BORA aurora kinase A activator): PMID 19914297, 23811489, 23954676, 21423454, 24363078, 20561963
- CD52 (CD52 molecule): PMID 22154580, 23995648, 21179339, 24137114, 21420906
- CDT1 (chromatin licensing and DNA replication factor 1): PMID 22112383, 22112383, 24026091, 22899853, 21173786, 21449914
- CNR1 (cannabinoid receptor 1): PMID 19815998, 23799528, 20631561, 20631561, 21894153
- CYGB (cytoglobin): PMID 22745940, 20225176, 20491279, 23609388, 21518375, 22910806
- CYP2C8 (cytochrome P450 family 2 subfamily C member 8): PMID 22592207, 22592207, 22745940, 23463739, 24643635, 20814331
- CYREN (cell cycle regulator of NHEJ): PMID 24210465, 21767934, 23319477, 22809684, 24165885, 20305607
- DDR2 (discoidin domain receptor tyrosine kinase 2): PMID 22136092, 23186382, 21809258, 23149026, 21308781, 21798109
- DRD3 (dopamine receptor D3): PMID 20619616, 21869700, 22212732, 23859574, 23327578, 22386772
- FGA (fibrinogen alpha chain): PMID 20587746, 21508932, 22086749, 22587453, 23157636, 22749157
- HLP (hyperkeratosis lenticularis perstans): PMID 19395426, 21518375, 20118446, 20856845, 22066308, 20830317
- HTR2A (5-hydroxytryptamine receptor 2A): PMID 21421726, 21782029, 23844689, 23678596, 22299296, 23861640
- HTR2C (5-hydroxytryptamine receptor 2C): PMID 20415561, 21186965, 21186965, 21185157, 23861640, 24961284
- HTR4 (5-hydroxytryptamine receptor 4): PMID 23419700, 21105281, 23678595, 22706414, 21782029, 21273677
- HTT (huntingtin): PMID 19996755, 19996755, 20031235, 22212732, 23327578
- IL6 (interleukin 6): PMID 22486847, 24337064, 24337064, 24447943, 24447943, 21118685
- INS (insulin): PMID 23803867, 20173353, 21435142, 23356730, 24384639, 23696036
- LEP (leptin): PMID 23807284, 20196182, 20457512, 24725198, 22738944, 23799528
- MC4R (melanocortin 4 receptor): PMID 23920449, 23277235, 23277235, 23799528, 21894153
- NNT (nicotinamide nucleotide transhydrogenase): PMID 21678345, 20238348, 21249678, 20091599, 23055416, 21069690
- NR3C1 (nuclear receptor subfamily 3 group C member 1): PMID 20339369, 23891637, 20813098, 20231081, 24163440
- PLXNA3 (plexin A3): PMID 22929407, 24003857, 21775106, 24003306, 23446197, 24049452
- PNPLA3 (patatin like domain 3, 1-acylglycerol-3-phosphate O-acyltransferase): PMID 21492975, 21511441, 20564506, 19815998, 22738944, 23085073
- PRCP (prolylcarboxypeptidase): PMID 23811489, 23954676, 24363078, 20561963, 23384714
- PRL (prolactin): PMID 21489232, 21168464, 21216266, 23983981, 21479550, 19825908
- RASL12 (RAS like family 12): PMID 23157721, 22421064, 21430408, 19164494, 21092748, 21802150
- SIL1 (SIL1 nucleotide exchange factor): PMID 20080927, 22472310, 23395836, 21816867, 21986470
- SLC6A3 (solute carrier family 6 member 3): PMID 24917325, 23526695, 23078283, 23443759, 21396352, 25025909
- TACR2 (tachykinin receptor 2): PMID 24927927, 22214649, 20117094, 21262859, 22514604, 20375926
- TNF (tumor necrosis factor): PMID 21118685, 21118685, 22176740, 21967963, 22544005, 21894153
- TNFRSF13C (TNF receptor superfamily member 13C): PMID 20347267, 22075740, 21353143, 22966436, 22207119, 22544006

Compound: risperidone
